Organism: Homo sapiens
Source: Probes & Drugs

Targets (7):
- ABCB1 (ATP binding cassette subfamily B member 1): cellular pActivity 5.02
- ABCG2 (ATP binding cassette subfamily G member 2 (JR blood group)): cellular pActivity 5.06
- AURKB (aurora kinase B): biochemical pActivity 5.27
- KMT2A (lysine methyltransferase 2A): biochemical pActivity 4.6
- MDM2 (MDM2 proto-oncogene): biochemical pActivity 5.5
- MEN1 (menin 1): biochemical pActivity 4.6
- TP53 (tumor protein p53): biochemical pActivity 5.5

Compound: SINENSETIN
